Disease: Mandibulofacial dysostosis with alopecia
Species: Homo sapiens
Database: Orphanet rare diseases and associated genes
Description: A rare mandibulofacial dysostosis characterized by the association with scalp alopecia and sparse eyebrows and eyelashes. Craniofacial dysmorphic features include zygomatic and mandibular dysplasia or hypoplasia, cleft palate, micrognathia, dental anomalies, auricular dysmorphism, and eyelid anomalies, among others. Patients may experience limited jaw mobility, glossoptosis, upper airway obstruction, and conductive hearing loss.
Identifier: ORPHA:443995
Parent terms: is a Mandibulofacial dysostosis; is a Rare syndromic genetic deafness; is a Genetic alopecia; is a Alopecia

Associated genes (1):
- EDNRA (endothelin receptor type A): disease-causing germline mutation(s) (gain of function), PMID:25772936
